# echinococcosis

Organism: Mus musculus
Source: Alliance of Genome Resources disease annotations
Evidence codes: IEA electronic annotation

A parasitic helminthiasis infectious disease that involves parasitic infection of humans and domestic animals caused by the larval stages of tapeworms of the genus Echinococcus in the liver, lungs, spleen, brain, heart and kidneys.

Associated genes (2):
- Abo (ABO, alpha 1-3-N-acetylgalactosaminyltransferase and alpha 1-3-galactosyltransferase): implicated via orthology, IEA based on ABO (Hsa)
- Igf2 (insulin-like growth factor 2): marker via orthology, IEA based on IGF2 (Hsa)

Further genes annotated to more specific terms (7):
- H2-Eb1 (histocompatibility 2, class II antigen E beta)
- Tlr2 (toll-like receptor 2)
- H2-Ab1 (histocompatibility 2, class II antigen A, beta 1)
- Tlr4 (toll-like receptor 4)
- H2-Eb2 (histocompatibility 2, class II antigen E beta2)
- Timd4 (T cell immunoglobulin and mucin domain containing 4)
- Il4 (interleukin 4)

Identifier: DOID:1496
Synonyms: echinococcal disease; echinococcoses; Hydatid Cyst; Hydatid Cysts; hydatid disease; Hydatidoses
Parent terms: is a parasitic helminthiasis infectious disease; is a Cestode Infections
Child terms with annotated genes: alveolar echinococcosis (5); cystic echinococcosis (6); Hepatic Echinococcosis (5)
